Compounds and their targets, DGIdb
Organism: Homo sapiens

GSK8062: NR1H4 (DTC)
GANODERIOL F: NR1H4 (DTC)
CRYPTOCHINONE A: NR1H4 (DTC)
ERGOSTEROL PEROXIDE: NR1H4 (DTC)
YEZOQUINOLIDE: NR1H4 (DTC)
FLUSILAZOLE: NR1H4 (DTC); AR (DTC)
THEONELLASTEROL E: NR1H4 (DTC); NR1I2 (DTC)
THEONELLASTEROL F: NR1H4 (DTC); NR1I2 (DTC)
THEONELLASTEROL B: NR1H4 (DTC); NR1I2 (DTC)
SUVANINE'S SODIUM SALT: NR1H4 (DTC); NR1I2 (DTC)
PMID29649907-Compound-11: NR1H4 (TTD)
PMID29649907-Compound-14: NR1H4 (TTD)
PMID29649907-Compound-18: NR1H4 (TTD)
PMID29649907-Compound-2: NR1H4 (TTD)
PMID29649907-Compound-20: NR1H4 (TTD)
PMID29649907-Compound-24: NR1H4 (TTD)
PMID29649907-Compound-25: NR1H4 (TTD)
PMID29649907-Compound-32: NR1H4 (TTD)
PMID29649907-Compound-33: NR1H4 (TTD)
PMID29649907-Compound-42: NR1H4 (TTD)
Cholic acid - Asklepion: NR1H4 (TTD)
PMID29649907-Compound-10: NR1H4 (TTD)
PMID29649907-Compound-12: NR1H4 (TTD)
PMID29649907-Compound-15: NR1H4 (TTD)
PMID29649907-Compound-21: NR1H4 (TTD)
PMID29649907-Compound-3: NR1H4 (TTD)
PMID29649907-Compound-30: NR1H4 (TTD)
PMID29649907-Compound-31: NR1H4 (TTD)
PMID29649907-Compound-36: NR1H4 (TTD)
PMID29649907-Compound-39: NR1H4 (TTD)
PMID29649907-Compound-4: NR1H4 (TTD)
PMID29649907-Compound-40: NR1H4 (TTD)
PMID29649907-Compound-41: NR1H4 (TTD)
PMID29649907-Compound-44: NR1H4 (TTD)
PMID30259754-Compound-LY2562175: NR1H4 (TTD)
PMID30259754-Compound-WAY-362450: NR1H4 (TTD)
PMID29649907-Compound-19: NR1H4 (TTD)
PMID29649907-Compound-22: NR1H4 (TTD)
PMID29649907-Compound-29: NR1H4 (TTD)
PMID29649907-Compound-38: NR1H4 (TTD)
